ZSCAN5A (zinc finger and SCAN domain containing 5A)
Homo sapiens, ChEA3 tissue library, heart

Content: genes co-expressed with the factor in samples of this tissue

Co-expressed genes (300):
ALG14, GANC, MED6, DNAAF1, EFR3B, TPH1, SETMAR, GEMIN6, ZNF727, HDX, TIMM23B, DMAC2L, RP3-449O17.1, SUZ12P1, TPTE2P5, SLC13A4, BCDIN3D, RP11-174O3.3, MATN1, CCDC13, SLC24A4, IQUB, LLNLF-187D8.1, CCR4, RP11-308D16.2,
AMZ1, ZNF267, RP11-252A24.2, SUGT1, AC156455.2, UBE2Q2P16, LRRC8B, ZNF442, SLITRK5, SPATA17, LINC03040, RP11-1023L17.1, SCIMP, TPTE2P2, C12orf60, POLR1HASP, UBE2Q2P1, PTPN22, CHST12, ZC3H10, TNFRSF13C, FRG1HP, CCDC32, ARHGEF38, TZMP1,
RCL1, ZFAT, GUSBP1, RPL13AP25, P2RX7, RP3-454G6.2, ODAD1, DNM1P46, NMNAT1, CSNK2A3, NFATC3, RP11-96L14.7, CHEK2P2, PLA2G15, PKD2L2, AC007040.11, CA5B, H1-12P, TAOK1, EMG1, CTD-3088G3.8, SDHAP1, ANKRD20A7P, ANXA2R, LRRC36,
CFAP92, EEF1DP7, PIGBOS1, SUGT1P2, SRARP, GTF2IP7, IFT38, BRI3BP, RP11-153M7.3, BPHL, LINC02881, LINC00680, SLC68A1, SYP, PZP2P, ATP6AP1L, LRRC77P, RPL23AP32, RSRC1, GBP5, SMIM8, NKAPP1, CCDC148, CTD-2666L21.1, CATSPERB,
HLA-L, ING5, BCAS1, CCDC200, CREB1, VDAC1P8, UHRF2P1, KCNJ13, MBLAC1, ZNF550, DET1, ANKRD20A3P, HMGN2P46, BPIFB1, RPL23AP53, MRLN, TRGV3, PARGP1, DISC1, RASGEF1B, RHEX, KCNE3, RTL1, PDPR, RP5-1021I20.4,
ZNF19, USP3, HOXA3, RRN3P3, RASGRF1, CWC15, ZNF273, BMS1, SLC44A3-AS1, MPEG1, SPAAR, JRK, PRPF18, GPR61, SHISAL2A, RP11-275F13.3, YTHDF3, RP11-507M3.1, RP11-515E23.1, ADAM20, BMS1P2, ST7, ADAMTS7P4, GDPGP1, UBOX5,
BMS1P17, RNASE7, FUT4, NOL10, AC093642.5, LRRD1, RP11-727A23.1, PDXDC2P, ZNF518A, IGSF22, CLUHP3, MISFA, UBE2Q2P2, NUDT3, GUSBP2, KIAA0040, FAM153B, CD99P1, FAM186A, RP11-177B4.1, IFNAR2, ZMYND10, SLC71A3P, COX20, PRR4,
RP11-74C1.2, Z97634.3, CASP8AP2, HCAR3, FGL1, MS4A15, SLC25A18, CSPG4P11, RPS9P1, TIRAP, ATP6V0D2, AGAP14P, IQANK1, TRAF3IP3, ADAP2, BMS1P4, RP11-18B3.2, ASRGL1, CT62, CSNK1G1, RSU1P3, SNX18P3, ZNF154, RP11-568K15.1, UBE2L2,
KRT18P60, ZNF718, ZPR1P1, TSTD3P, EIF4ENIF1, LA16C-306E5.2, APOBEC3F, RP11-381O7.3, SYNJ2BP-COX16, LAP3, SLC38A3, ARIH2, ABHD11, MALL, AP4B1, HSD17B13, PGCKA1, CTB-167G5.6, APOBEC3A, DFFB, RCAN3, TMPRSS11BNL, PDXDC1, IDI2, CD27,
XKR4, CC2D2B, SSTR2, KIF27, RP11-206L10.8, LASP1NB, OAS1, CIBAR1, ADAM20P1, AC025335.1, CFAP44, CPT2, DCP1A, LINC00674, UGT2B15, ZNF385C, AC002429.5, ELOA, PRR34, INSL6, RP1-274L7.4, C14orf93, SIGLEC11, TLR2, RP11-574K11.31,
SCAMP1, AC006116.20, GDF7, MBL1P, SPECC1L-ADORA2A, HAPSTR1, BPI, RHBDL2, RRN3P2, ABHD16A, RP11-195F19.5, MRPS31P4, GLUD1P3, KRT18P31, RSPH10B, BX004987.1, SERHL2, RP11-497H16.7, ABCB1, RP11-574E24.3, STRIP1, RP11-434D12.1, RBFA, FXYD2, RP11-467J12.4,
SRP54-AS1, PA2G4P4, RBBP4P1, BMS1P8, MED11, BEND3P3, PPP1R2, TANGO6, RP11-295P9.13, SMG1P6, ANKRD20A1, NYAP2, TMEM139, ERVK3-1, PRIM2, HCG27, RP11-1280N14.3, AC005752.10, AF011889.5, ALX3, OAZ3, RPSAP16, C1QTNF9, NBEAP1, NOL12
